Organism: Homo sapiens
Source: ChEA3 tissue library, endocrine glands
Content: genes co-expressed with the factor in samples of this tissue

Co-expressed genes (300):
NOTCH2, NOTCH2NLA, NBPF19, UHRF2, FHIP1A, NBPF10, ARHGAP5, ZNF460, RNF169, SPAG9, ZNF805, TMPPE, RELL1, SMG1, ZNF808, PWWP2A, SP4, KLHL11, MFAP3, KMT2A, NR3C1, NBPF9, HECA, FRYL, MAPK6P3,
ATXN1, ZSWIM6, SMG1P3, KRT18P57, TYRO3P, REST, GNA13, FNDC3B, BACH1, NUP98, MAP3K4, RBM15, USP24, NBPF26, CHD8, NBPF14, SMG1P1, CDK14, FEM1C, TRAPPC10, CELF1, SCAF8, AHR, PDHA1P1, PEAK1,
CHD1, RIC1, TIPARP, OMG, SYNJ1, LARP1B, EIF2AK3, HNRNPA1P68, LMTK2, MAML2, PHB1P12, SMURF1, SMG1P5, NFAT5, MID1, RP11-631M6.3, PPP3CC, AC092881.1, SH3RF1, PTAR1, ZBTB11, DYRK1A, HIVEP1, REV3L, SMCHD1,
GCNT7, ZFAT, TPBG, FOXD1, FOXJ3, ZBTB33, MDN1, SMCR8, TRRAP, EXOC8, FAM241A, ELL2, BRWD3, SLC39A14, AC002400.1, BRAF, PPP1R15B, GREB1L, ADAM21, UBE3A, ZBTB21, MTMR3, DYRK3, RPS6KA3, LYST,
ZNF644, ZNF800, HIF1A, RP11-18B3.2, OSBPL8, ZCCHC2, RP11-665C16.1, SON, MORC3, ADAM20, CTD-2540L5.9, TMEM14EP, NPAT, MAGEA3, CBL, RLIM, RALGAPA1P1, AL109923.1, KANSL1, ZNF407, FBXL13, IQGAP1, ALMS1, USP36, POLHP1,
USP9X, TCF20, RPRD1B, PPP1R12A, GOLGA4, CAP2P1, PURB, NUFIP2, ZNF398, ADAM20P3, ITPRIP, ANKRD17, ZBED6, TTI1, ZNF649, FTH1P15, SLC19A2, AC002075.3, NCOA3, PHF8, TUT7, GMEB2, SLK, ZNF473, ZNF782,
MARK2P8, RSU1P3, RAD17P2, RP11-1070B7.3, RELT, PTGS2, TULP4, DPYD, ZNF17, EPHA5, KMT2C, NR1D2, TNFAIP3, CDKL2, CTBP2P8, RP11-235P11.1, GLIS3, FBXO32, SYS1, MAPK6, SPEN, B3GNT5, CPEB2, RP11-160A9.3, ICE1,
RP11-274J7.3, DHX8, RP11-63K6.1, CDK13, RNF175, FERMT2, SAMD4A, MTND5P26, LEMD3, C9orf153, CCNT1, SEC24A, CHD2, JAK1, NAP1L4P1, SOS2, RGPD8, PALS1, DYNC1H1, MAGEA2B, NFIL3, USP32, LONRF3, AKAP9, RP11-59E19.3,
ARRDC3, KPNA6, POLR3D, KDM6A, RAB8B, TSC22D2, NIPBL, TRPC4, UBE4A, FOXO3, CSAG2, TP53TG5, SKIL, KLHL25, IL24, RCOR1, TRIM33, LUZP1, KCTD7, BAGE2, PIK3R4, TPMTP2, FER, NUP153, AFTPH,
TAF4B, DENND4C, MYSM1, PIK3C2A, ADAM17, ULK4, ZNF441, KDM7A, ADM, OGT, ATP2B1, BIRC6, PNRC1, SLC25A25, PAQR3, RASSF8, MBNL1, ANKHD1, USP37, ZNF415P1, TVP23CP1, TRIO, PLSCR2, SP1, UBR4,
RPS20P15, RTTN, RP11-680G24.4, RPS3P2, SIX4, MAGEA2, ERBIN, HECTD1, AC073410.1, ZFHX3, HBP1, ZNFX1, INO80, ATP11B, CBX5P1, INSYN2A, RGPD5, EAF1, RP4-814D15.1, GLI3, ZFP28, INO80D, RALGAPB, ZNF324, RP11-950K24.2,
SOCS4, TFPI2, AC008072.1, ZNF146, ZBTB10, CEP350, TOR1B, HERC1, ITPRID2, RBM12, DMXL1, RP11-812I20.2, LPIN2, PTPRK, ZNF670, RBM33, MON2, PSEN1, MTND4P32, SLC49A4, IL6ST, PPTC7, ZNF697, COX6A1P2, ZKSCAN8

Transcription factor: HIVEP2 (HIVEP zinc finger 2)
